Organism: Homo sapiens
Source: Harmonizome dataset HumanCyc Pathways
Set type: pathway
Association: protein-pathway associations from curated pathways
Measurement: association by literature curation

Genes (13):
NME6, IMPDH2, GUK1, GMPS, NME5, RRM2, RRM2B, IMPDH1, RRM1, NME7, NME4, NME1, NME3

Gene set: guanosine nucleotides de novo biosynthesis
Link: http://humancyc.org/HUMAN/NEW-IMAGE?type=PATHWAY&object=PWY-7228
